ZNF816 (zinc finger protein 816)
Homo sapiens, ChEA3, GTEx co-expression library

Content: the 300 genes whose expression follows the factor's most closely across GTEx samples

Co-expressed genes (300):
ZNF28 ZNF468 ZNF845 ZNF888 PWWP2A MCM3AP-AS1 ZNF813 ZNF180 ZNF225 ZNF14 ZNF600 USP48 PAXIP1-AS2 ANKRD49 ZNF785 USP3 MED23 ZNF224 ZNF45 ZNF284 EED AP4B1-AS1 ZNF625 ZNF701 ZNF557
ZNF681 ZNF780A ZNF852 METTL18 KLHL9 KDM4C AASDH ZNF221 SPIN3 BORA MTBP NVL MIR4453HG ZSCAN12 TMPO FSAF1 MITD1 EXO5 MTERF1 DUSP12 PAXIP1 ZNF337 ZNF702P BCDIN3D DCLRE1C
PRR14L HCG25 GALNT7 ZNF765 MED17 KIN ATAD5 CEPT1 FAM111A-DT TARBP2 ZNF283 SART3 PRPF38B SLX4IP SASS6 DDX55 RBAK MRPL53 CNOT6 WDR76 CCDC142 ZNF525 TYW5 EXOSC2 VHL
FBXO5 EIF2S3 RAD18 TEFM CDC23 ALG10 USP45 ZCCHC7 ZBED4 ZNF417 PUS7L SIKE1 ZKSCAN7 RMI1 AFTPH ZNF776 ZNF223 AP3M1 CASP3 ZNF182 HAUS3 ZNF669 PSMD5 ZNF619 UHRF2
PGBD4 ZNF718 ZNF490 ZNF292 RFC5 SMARCAD1 MOB1A RCCD1 POP1 ZNF782 ZNF530 DFFB RCAN3 STAM-DT ZNF12 ZSWIM3 ZNF320 NKAPP1 ASB7 UBXN7 TTC9C TIFA FANCG ABCC10 SKIC3
RFC4 ZNF616 ZNF738 GPN2 CLUHP3 LHX4 TFAP4 ZNF443 DSCC1 DBR1 ZNF350 BUB3 ZNF207 CHAMP1 PMS2P3 ZNF155 ZNF93 ZNF430 ANKZF1 ZNF90 METTL4 ZNF286B ZNF235 ZNF252P-AS1 ING3
COPB1 SNRNP48 ZSCAN22 ADGRF3 KRABD5 ZNF613 ZNF674 NPAT ZNF37A PGBD2 WDR5B SKP2 NONO ZNF550 MUTYH ALG10B PLPP6 RUMY2 SUZ12 ZNF66 SLC35E2A INTS6L JRK NSD3 DRAM2
MGAT2 HELLS DGUOK-AS1 NOL8 PRIM1 ERI3 TCF19 ETAA1 PDS5A MFN1 CXXC1 CTDSPL2 ZNF699 API5 NSMAF DNAJC9 RAD51-AS1 ALG6 DNA2 ZNF77 FANCB P2RX4 SEL1L3 INTS4 TMEM161B
ZCCHC9 TRPM7 ZNF726 TAF1A BTN2A2 PROSER1 UBE2J1 FASTKD3 MIXL1 CCDC92 PUM2 ZNF724 PTGES2-DT ZNF484 C20orf204 ZNF347 RUMY1 ZNF33A CRYGS FANCF CEP295 FAM24B ZNF587 RAD54B PIK3CD-AS2
PINK1 ZNF799 PPIP5K2 SAAL1 ZBTB24 EIF2B1 ZNF317 ITGA4 FAAP100 ZNF655 TRIM68 TRIM34 DCAF17 ZNF665 ASTE1 GTF2H2C POLH ZNF439 ACBD6 LINC01619 FAM156B TAF2 ZNF623 MIS18BP1 PLXNB2
RUMY4 LDLRAP1 WDR75 POMK INTS8 FIGNL1 PRIM2 TMX1 ZNF253 TIAL1 TAS2R4 ZNF175 FBXO22 LRRC45 SERPINE3 ZNF830 TRIM65 CDK13 NFE2L3 ZSCAN16 TRIM52 ZNF549 ZNF850 TMEM68 ZNF670-ZNF695
WDR11 SCYL3 EIF3E PALB2 SLC30A6 HPS3 NUP205 ZNF878 ZNF551 ZNF611 ZNF740 ZNF282 ZNF529-AS1 LMNB1 LATS1 NPM1 IL16 HPDL ARL2 TASOR ZNF761 C1orf220 RFT1 H4C16 QTRT2
